condensed chromosome outer kinetochore
Homo sapiens, Harmonizome dataset COMPARTMENTS Curated Protein Localization Evidence Scores

The region of a condensed chromosome kinetochore most external to centromeric DNA; this outer region mediates kinetochore-microtubule interactions. (Gene Ontology, GO_0000940)

Set type: cellular component
Association: protein-cellular component associations by integrating evidence from manual literature curation
Measurement: association by literature curation

Genes (11):
SKA1 SKA3 SKA2 SPDL1 CENPF BUB1B NDC80 PLK1 CCNB1 CENPE CREBBP
